Gene list: tonic-clonic seizures
Species: Mus musculus (genes given as human orthologs)
Database: Harmonizome dataset MPO Gene-Phenotype Associations
Link: http://www.informatics.jax.org/searches/Phat.cgi?id=MP:0003997
Set type: phenotype
Association: gene-phenotype associations from phenotyping studies of knockout mice
Measurement: association by various assays depending on phenotype

Genes (48):
- ACP2 (acid phosphatase 2, lysosomal)
- AKT3 (AKT serine/threonine kinase 3)
- AP3B2 (adaptor related protein complex 3 subunit beta 2)
- ARX (aristaless related homeobox)
- BCKDK (branched chain keto acid dehydrogenase kinase)
- CELF4 (CUGBP Elav-like family member 4)
- CLCN3 (Cl-/H+ antiporter 3)
- DNM1 (dynamin 1)
- FCGR2B (Fc gamma receptor IIb)
- FMR1 (fragile X messenger ribonucleoprotein 1)
- FOSB (FosB proto-oncogene, AP-1 transcription factor subunit)
- GABBR1 (gamma-aminobutyric acid type B receptor subunit 1)
- GABBR2 (gamma-aminobutyric acid type B receptor subunit 2)
- GAD2 (glutamate decarboxylase 2)
- GRIA2 (glutamate ionotropic receptor AMPA type subunit 2)
- HCN2 (hyperpolarization activated cyclic nucleotide gated potassium and sodium channel 2)
- HELT (helt bHLH transcription factor)
- HTR2C (5-hydroxytryptamine receptor 2C)
- HTT (huntingtin)
- ITPR1 (inositol 1,4,5-trisphosphate receptor type 1)
- KCNA1 (potassium voltage-gated channel subfamily A member 1)
- KCNC2 (potassium voltage-gated channel subfamily C member 2)
- KCNJ11 (potassium inwardly rectifying channel subfamily J member 11)
- KCNJ6 (potassium inwardly rectifying channel subfamily J member 6)
- KCNQ2 (potassium voltage-gated channel subfamily Q member 2)
- LGI1 (leucine rich glioma inactivated 1)
- LHX6 (LIM homeobox 6)
- MECP2 (methyl-CpG binding protein 2)
- NEUROD1 (neuronal differentiation 1)
- NEUROD2 (neuronal differentiation 2)
- NR4A3 (nuclear receptor subfamily 4 group A member 3)
- OTC (ornithine transcarbamylase)
- PCMT1 (protein-L-isoaspartate (D-aspartate) O-methyltransferase)
- PLP1 (proteolipid protein 1)
- PLPPR4 (phospholipid phosphatase related 4)
- PTGS2 (prostaglandin-endoperoxide synthase 2)
- RAI1 (retinoic acid induced 1)
- RYR2 (ryanodine receptor 2)
- S1PR2 (sphingosine-1-phosphate receptor 2)
- SCN1A (sodium voltage-gated channel alpha subunit 1)
- SCN1B (sodium voltage-gated channel beta subunit 1)
- SLC12A5 (solute carrier family 12 member 5)
- SLC17A5 (solute carrier family 17 member 5)
- SLC7A10 (solute carrier family 7 member 10)
- SLC9A1 (solute carrier family 9 member A1)
- SZT2 (SZT2 subunit of KICSTOR complex)
- UBE3A (ubiquitin protein ligase E3A)
- VCP (valosin containing protein)
